Organism: Bos taurus
Source: Gene Ontology annotations
Aspect: molecular function
Evidence codes: IEA electronic annotation; ISS sequence or structural similarity

Genes annotated directly (1):
- MINDY2 (MINDY lysine 48 deubiquitinase 2): enables, IEA; ISS

GO term: K11-linked polyubiquitin modification-dependent protein binding
Binding to a protein upon poly-ubiquitination formed by linkages between lysine residues at position 11 in the target protein.
Identifier: GO:0071795
Parent terms: is a polyubiquitin modification-dependent protein binding
